# U2 snRNP

Organism: Candida tropicalis MYA-3404
Source: Gene Ontology annotations
Aspect: cellular component
Evidence codes: IEA electronic annotation

A ribonucleoprotein complex that contains small nuclear RNA U2, a heptameric ring of Sm proteins, as well as several proteins that are unique to the U2 snRNP, most of which remain associated with the U2 snRNA both while the U2 snRNP is free or assembled into a series of spliceosomal complexes.

Genes annotated directly (1):
- CTRG_03476 (U2 snRNP complex subunit YSF3): part of, IEA

Identifier: GO:0005686
Synonyms: snRNP U2
Parent terms: is a spliceosomal snRNP complex
